microRNA set: SFRP2
Species: Homo sapiens
Database: miEAA, NPInter mature

microRNAs (57):
hsa-miR-103a-2-5p, hsa-miR-1278, hsa-miR-1282, hsa-miR-129-2-3p, hsa-miR-1297, hsa-miR-19a-3p, hsa-miR-19b-1-5p, hsa-miR-19b-2-5p, hsa-miR-203a-3p, hsa-miR-2053, hsa-miR-218-1-3p, hsa-miR-224-3p, hsa-miR-26a-2-3p, hsa-miR-302a-3p, hsa-miR-30a-3p, hsa-miR-30b-3p, hsa-miR-30c-1-3p, hsa-miR-30d-3p, hsa-miR-30e-3p, hsa-miR-3140-3p, hsa-miR-3144-3p, hsa-miR-3146, hsa-miR-3163, hsa-miR-3185, hsa-miR-3188,
hsa-miR-3190-5p, hsa-miR-32-3p, hsa-miR-340-3p, hsa-miR-4275, hsa-miR-4282, hsa-miR-455-3p, hsa-miR-513a-3p, hsa-miR-513c-5p, hsa-miR-514b-3p, hsa-miR-522-3p, hsa-miR-532-3p, hsa-miR-548a-5p, hsa-miR-548b-3p, hsa-miR-548c-3p, hsa-miR-548d-3p, hsa-miR-548h-5p, hsa-miR-548i, hsa-miR-548j-5p, hsa-miR-548k, hsa-miR-548l, hsa-miR-548u, hsa-miR-548w, hsa-miR-559, hsa-miR-569, hsa-miR-576-3p,
hsa-miR-624-3p, hsa-miR-625-3p, hsa-miR-636, hsa-miR-645, hsa-miR-888-3p, hsa-miR-944, hsa-miR-96-3p
